GO term: amino-acid racemase activity
Species: Arabidopsis thaliana
Database: Gene Ontology annotations
Description: Catalysis of the reaction: an L-amino acid = a D-amino acid.
Identifier: GO:0047661
Parent terms: is a racemase and epimerase activity, acting on amino acids and derivatives
Child terms with annotated genes: diaminopimelate epimerase activity (1); serine racemase activity (1)
Aspect: molecular function
Evidence codes: IBA biological aspect of ancestor; IDA direct assay; IEA electronic annotation

Genes annotated directly (2):
- AT1G15410 (aspartate-glutamate racemase family): enables, IEA; IBA
- AT4G02850 (phenazine biosynthesis PhzC/PhzF family protein): enables, IDA PMID:26324904

Further genes annotated to more specific terms (2):
SR, AT3G53580
